# primary autosomal recessive microcephaly 10

Organism: Danio rerio
Source: Alliance of Genome Resources disease annotations
Evidence codes: IEA electronic annotation

A primary autosomal recessive microcephaly that has material basis in homozygous or compound heterozygous mutation in the ZNF335 gene on chromosome 20q13.

Associated genes (1):
- znf335 (zinc finger protein 335): implicated via orthology, IEA based on ZNF335 (Hsa)

Identifier: DOID:0070294
Synonyms: MCPH10; MICROCEPHALIC PRIMORDIAL DWARFISM DUE TO ZNF335 DEFICIENCY; ZNF335-RELATED CONDITION
Parent terms: is a autosomal recessive primary microcephaly
